HTLV-1 isolate Mel 15: curated Gene Ontology annotations
Source: UniProt-GOA
Evidence codes: IPI physical interaction; ISS sequence or structural similarity

host cell cytoplasm (cellular component, GO:0030430)
- tax (Protein Tax-1): located in, ISS

host cell nucleus (cellular component, GO:0042025)
- tax: located in, ISS

protein binding (molecular function, GO:0005515)
- tax: enables, IPI with UniProtKB:Q14160 PMID:24550280
